# PMC9710780-pone.0278155.s001.xlsx-Up-reg DEG-In-VIP

Organism: Homo sapiens
Source: Enrichr library Rummagene signatures
Set type: gene sets mined from supplementary tables of open-access papers
Resource: https://rummagene.com/

Labelled up (29):
APP, CRB1, SGCZ, SLC9A9, CELF4, SYNE1, LRRTM4, GRIA4, TUSC3, MAP3K5, NRG3, TMEM232, CALB2, ARHGAP28, EPHA6, MEF2C, HSP90AA4P, PCDH9, TRHDE, ADGRB3, CA8, CADM1, DLG1, NKAIN2, MACROD2,
PDZRN3, HSP90AA1, ERBB4, TCF4

Study: PMC9710780
